Organism: Homo sapiens
Source: miEAA, miRTarBase mature

microRNAs (54):
hsa-miR-362-3p hsa-let-7f-1-3p hsa-miR-4680-5p hsa-miR-1284 hsa-miR-381-3p hsa-miR-300 hsa-miR-329-3p hsa-miR-514a-5p hsa-miR-1277-5p hsa-miR-6825-5p hsa-miR-193b-3p hsa-miR-4667-5p hsa-miR-936 hsa-miR-744-5p hsa-miR-6509-5p hsa-miR-1343-5p hsa-miR-222-5p hsa-miR-3175 hsa-miR-8485 hsa-miR-4666a-3p hsa-miR-5011-5p hsa-miR-6845-3p hsa-miR-199b-3p hsa-miR-5007-3p hsa-miR-335-5p
hsa-miR-2681-5p hsa-miR-939-5p hsa-miR-331-5p hsa-miR-1272 hsa-miR-637 hsa-miR-330-5p hsa-miR-98-3p hsa-miR-656-3p hsa-miR-8089 hsa-let-7b-3p hsa-miR-649 hsa-miR-7155-5p hsa-miR-199a-3p hsa-miR-125b-5p hsa-miR-5187-5p hsa-miR-4700-5p hsa-miR-3941 hsa-miR-205-5p hsa-miR-4789-5p hsa-miR-20a-5p hsa-miR-603 hsa-miR-3150a-3p hsa-miR-3129-5p hsa-miR-190a-3p hsa-miR-6793-3p
hsa-let-7a-3p hsa-miR-6763-5p hsa-miR-326 hsa-miR-1229-3p

microRNA set: PHF8
